Phenotype: increased protein localization to nucleolar periphery
Species: Schizosaccharomyces pombe
Database: PomBase single-locus phenotype annotations
Description: A cell phenotype observed in the vegetative growth phase of the life cycle in which the localization of a protein to the border of the nuclear and nucleolar regions is increased.
Identifier: FYPO:0006217
Synonyms: increased protein localisation to nucleolar periphery; increased protein localization to nucleolar periphery during vegetative growth
Parent terms: is a abnormal protein localization to nucleolus

Genes whose perturbation gives this phenotype (1):
- grn1 (GTPase Grn1): grn1-deltaG5* (partial_amino_acid_deletion, Not assayed or wild type, cell growth assay) PMID:16251348; grn1-deltaG1 (partial_amino_acid_deletion, Not assayed or wild type, cell growth assay) PMID:16251348; grn1-deltaG3 (partial_amino_acid_deletion, Not assayed or wild type, cell growth assay) PMID:16251348; 2 more
